UDP-N-acetylglucosamine transferase complex
Saccharomyces cerevisiae S288C, Gene Ontology annotations

A multienzyme, heterooligomeric complex involved in dolichyl-linked oligosaccharide synthesis. In yeast the complex is composed of Alg7p, which catalyzes the first step (GlcNAc1-PP-Dol from dolichol-phosphate and UDP-GlcNAc), and Alg13p plus Alg14p, the catalytic and anchoring subunits respectively, which together catalyze the second step (GlcNAc2-PP-dolichol from GlcNAc1-PP-Dol and UDP-GlcNAc) of dolichyl-linked oligosaccharide synthesis.

Identifier: GO:0043541
Parent terms: is a transferase complex, transferring phosphorus-containing groups; is a membrane protein complex; is a endoplasmic reticulum protein-containing complex; part of endoplasmic reticulum membrane
Aspect: cellular component
Evidence codes: IBA biological aspect of ancestor; IDA direct assay; IEA electronic annotation; IPI physical interaction

Genes annotated directly (3):
- ALG13 (N-acetylglucosaminyldiphosphodolichol N-acetylglucosaminyltransferase catalytic subunit ALG13): part of, IPI PMID:16100110; IPI with ALG14 PMID:16100110; IPI with ALG14 PMID:16100113; IBA; 1 more
- ALG7 (UDP-N-acetylglucosamine--dolichyl-phosphate N-acetylglucosaminephosphotransferase): part of, IDA PMID:19129246
- ALG14 (N-acetylglucosaminyldiphosphodolichol N-acetylglucosaminyltransferase anchoring subunit ALG14): part of, IPI PMID:16100110; IPI with ALG13 PMID:16100110; IPI with ALG13 PMID:16100113; IBA
